Organism: Homo sapiens
Source: Enrichr library GO Biological Process 2026
Set type: genes annotated to a Gene Ontology biological process
Resource: http://www.geneontology.org/

Genes (17):
- CNBP (CCHC-type zinc finger nucleic acid binding protein)
- CSDE1 (cold shock domain containing E1)
- DHX36 (DEAH-box helicase 36)
- DHX9 (DExH-box helicase 9)
- HNRNPD (heterogeneous nuclear ribonucleoprotein D)
- HNRNPU (heterogeneous nuclear ribonucleoprotein U)
- IGF2BP1 (insulin like growth factor 2 mRNA binding protein 1)
- LIN28A (lin-28 RNA binding posttranscriptional regulator A)
- NPM1 (nucleophosmin 1)
- PABPC1 (poly(A) binding protein cytoplasmic 1)
- PAIP1 (poly(A) binding protein interacting protein 1)
- PIWIL2 (piwi like RNA-mediated gene silencing 2)
- PKM (pyruvate kinase M1/2)
- SYNCRIP (synaptotagmin binding cytoplasmic RNA interacting protein)
- YBX1 (Y-box binding protein 1)
- YBX3 (Y-box binding protein 3)
- ZCCHC13 (zinc finger CCHC-type containing 13)

Gene list: Positive Regulation of Cytoplasmic Translation (GO:2000767)
